# HEY2 (hes related family bHLH transcription factor with YRPW motif 2)

Organism: Homo sapiens
Source: ChEA3 tissue library, innate immunity
Content: genes co-expressed with the factor in samples of this tissue

Co-expressed genes (300):
TMEM47, NTRK2, NR3C2, EDNRB, CRISPLD1, ZNF608, FIGN, VGLL3, LIFR, TOX3, KIF21A, QKI, RFX3, WNT3, PDE3A, CDON, TRIM2, AKAP6, LRP2, ZIC3, IRX1, KIT, LRCH2, WNT7A, SOX9,
FLRT3, PPP1R9A, MASP1, GAB1, LRP4, MAGI3, AKT3, KIF1B, TMEFF1, CTNND2, PDE9A, NBEA, TRIM45, ASCL1, ZIC5, EPHA5, ZNF711, LRRC4C, PARD3B, ZFHX4, ERBB4, STOX2, DACH1, GOLGA2P10, PLCH1,
VANGL2, CNN3, ENAH, APP, CLVS2, PPP1R3C, PPFIA2, PDZRN3, KCNQ3, PCDH18, PFN2, FZD3, NFIA, FAT3, LRATD2, NCKAP5, BNIP3, FNBP1L, RELN, SCRN1, GRIA3, CRB2, RCOR2, SLC16A14, GRIA4,
EPB41L4B, ZIC2, RCN1, ELMOD1, ADGRB3, EFNB2, PCDH17, SDK1, LRRC7, CACHD1, RUFY3, RORA, ANKRD50, WNK3, LHFPL6, TENM1, LRP6, STON1, PAX3, POU3F4, FIBIN, PTPN21, CIMAP3, NRG3, IRX2,
SOX4, MAP6, TENM3, NEO1, PRICKLE2, MID1, CADM3, DDAH1, GPM6B, ITSN1, SCHIP1, ROBO1, LIPG, TMEM178B, TNIK, GLI3, MPDZ, PGAP1, SGCB, NEUROG2, AFDN, STK39, CDO1, FSTL5, PCLO,
ZNF536, RFX4, NOS1AP, MMP15, MBOAT2, NEUROD6, IGFBPL1, CHST3, PCDHA6, DCC, ZIC1, SOX1, TMEM132C, ARHGAP21, JAM2, YAP1, COL4A5, CDH2, ADGRL2, SLAIN1, ST8SIA1, NAP1L1, KAZN, MAGI1, LIMCH1,
SLC35F1, FAT4, CXADR, SCN3A, CACNA2D1, TAGLN3, TET1, CDKL2, RP3-403A15.5, RFTN2, ID4, KIAA1549L, UNC5D, CSRNP3, ZNF532, SEPTIN3, CXXC4, PCDHGB7, ROBO2, AUTS2, SOX11, TTC3, ADGRL3, MTSS2, MEGF10,
NCKAP1, EGLN1, RCN2, TRPC1, PCDHB10, GREB1L, LCA5, CASK, DCX, SPTBN1, POU3F2, GRID2, ASXL3, PEG3, PLP1, HMGCLL1, PCDHB2, RUNX1T1, LRIG1, COL11A1, LRRN3, MLF1, HABP4, PAK3, TSPAN5,
MN1, THSD7A, ABI2, ZBTB18, CASD1, NOVA2, LSM14A, MAP2, NOL4, DZIP1, TEAD1, MYEF2, FAM171B, MTCL1, NADK2, PTPRF, YES1, NSD3, KCTD3, PREX2, LRATD1, DCLK1, KATNAL1, NLGN1, MSL1,
GOLGA6L9, SNCAIP, PCDH10, KIF3A, OGA, ADCYAP1R1, LAMA2, ELAVL2, MAPK10, KIF5A, NINL, PCYT1B, SCAMP1, TNKS, DPP10, WWTR1, LDB2, CADM2, SYT11, NUDT10, HEY1, TJP1, IGSF11, DLG5, SMARCA1,
MDGA2, NCAM2, MAP4K4, FGF11, TMTC2, PYGO1, RAB3C, RSF1, HMGN1, RBFOX2, SEPTIN11, DHX40, GAREM1, PCDH7, PODXL, WASF3, JAG1, MYH10, CNTN1, GDPD2, ZFYVE9, MTURN, PPFIA4, CFDP1, IGSF3,
PARD3, FAM184A, SORBS1, NR2F2, NHLH1, POU3F3, IRS1, EML5, EBF2, TMEM65, SNAP91, PCDH15, ARK2C, PHF21B, GNAI1, UBE2QL1, MMP16, LYPD1, ADAM22, FOXP2, PCDHB5, DENND5B, CASC3, ARFGEF3, GRIA1
